HOXB6
Homo sapiens, Harmonizome dataset Pathway Commons Protein-Protein Interactions

homeobox B6. This gene is a member of the Antp homeobox family and encodes a protein with a homeobox DNA-binding domain. It is included in a cluster of homeobox B genes located on chromosome 17. The encoded protein functions as a sequence-specific transcription factor that is involved in development, including that of lung and skin, and has been localized to both the nucleus and cytoplasm. Altered expression of this gene or a change in the subcellular localization of its protein is associated with some cases of acute myeloid leukemia and colorectal cancer. [provided by RefSeq, Jul 2008] (NCBI Entrez Gene Database, 3216)

Link: http://www.ncbi.nlm.nih.gov/gene/3216
Set type: interacting protein
Association: protein-protein associations from low-throughput or high-throughput protein-protein interaction data
Measurement: association by data aggregation

Genes (11):
ALX4, CREBBP, CSNK2B, EP300, HOXB7, KRT15, PKNOX1, PLSCR1, SAT1, TCEAL1, TCF21
